# LCN2

Organism: Homo sapiens
Source: Enrichr library BioPlex 2017
Set type: proteins that physically interact with the named protein or belong to its complex
Resource: http://bioplex.hms.harvard.edu/

Genes (13):
DDX19B DDX31 ITGA9 KIR3DS1 L2HGDH NPPA PDE4DIP RNF25 SINHCAF SNX27 TBC1D22B UGT1A10 ZIC1
